# Alcohol Consumption

Organism: Homo sapiens
Source: Harmonizome dataset DisGeNET Gene-Phenotype Associations
Set type: phenotype
Association: gene-phenotype associations curated from genetic association studies
Measurement: genetic association by data aggregation from genome-wide association and other genetic association studies

Genes (193):
A1CF, ABCA1, ABCA6, ABCB11, ABCG8, ACAD10, ADAMTS8, ADH1B, AFF1, AGPAT5, AGT, ALDH1A2, ALDH2, ANGPTL4, APOH, ARHGAP42, ARID1A, AS3MT, ASAH2B, ASB3, ATP2B1, ATXN2, AUTS2, BMAL1, BRAP,
C10orf88, C1orf167, CABCOCO1, CACNB2, CAPN3, CASZ1, CCDC63, CCND3, CDH16, CELSR2, CEP170, CERT1, CLCN6, CMIP, COBLL1, COMT, CORO2A, COX5A, CPS1, CREB3L2, CTDSPL2, CUX2, CYP21A2, DAGLB, DDX56,
DGAT2, DNAH11, DOCK7, DR1, EHBP1, EPS8L3, ERCC6, ESRRG, ETV5, EVX1, EYA2, EYS, FADS1, FADS2, FBN1, FER1L5, FES, FPR3, FTO, FURIN, GALNT2, GAS6, GATA4, GCKR, GMIP,
GPAM, GSTA2, GSTM5, GUCY1A1, H2AC6, HAPSTR1, HAVCR1, HECTD4, HFE, HGFAC, HNF1A, HNF4A, HOXC4, HOXC5, HOXC6, HPR, ILRUN, INSR, ITIH3, JCAD, KAT2B, KCNB2, KCNK3, KLB, KPNB1,
LMAN1L, LMO1, LPL, LRRC10B, LSP1, MACO1, MACROD1, MAFF, MAMSTR, MARCHF8, MECOM, MLXIPL, MOV10, MRPL23, MSRA, MTARC1, MTHFR, MYBPC3, MYLIP, N4BP2L1, NAA25, NEIL2, NEK10, NOS3, NPR3,
NRXN1, NYNRIN, OAS3, PCSK5, PCSK9, PDE10A, PDE3A, PEPD, PGM1, PGS1, PIK3C2A, PINX1, PLA2G6, PLEKHA7, PLEKHG1, PLOD1, POC1B, PROCR, PTGFR, PTTG1IP, R3HDM2, RAB3GAP1, RAB6B, RBM5, RBM6,
RP1L1, RPP25, SBNO1, SCAMP2, SCAMP5, SCARB1, SDCCAG8, SH2B3, SIPA1, SLC39A8, SLC44A4, SLC4A7, SLIT1, SMARCA4, SMC6, SNX13, SNX17, SOX6, SPTY2D1, SRPRB, ST3GAL4, ST7L, TF, TMEM175, TNKS,
TNNT3, TOGARAM2, TOPBP1, TP53BP1, TRIM2, TRPS1, TTC39B, TXNL4B, UBE2L3, UBE3B, UBXN2B, ULK4, WFDC1, XKR6, ZER1, ZHX3, ZNF577, ZNF831

Link: https://www.disgenet.org/browser/0/1/0/C0001948
